# CARBACYCLIN

Organism: Homo sapiens
Source: DGIdb

Targets (8):
- TBXA2R (thromboxane A2 receptor): agonist; GuideToPharmacology
- PTGER4 (prostaglandin E receptor 4): agonist; GuideToPharmacology
- PTGER3 (prostaglandin E receptor 3): agonist; GuideToPharmacology
- PTGER2 (prostaglandin E receptor 2): agonist; GuideToPharmacology
- PTGIR (prostaglandin I2 receptor): agonist; GuideToPharmacology
- PTGER1 (prostaglandin E receptor 1): agonist; GuideToPharmacology
- PTGFR (prostaglandin F receptor): agonist; GuideToPharmacology
- PTGDR (prostaglandin D2 receptor): agonist; GuideToPharmacology
